Organism: Homo sapiens
Source: Enrichr library Rummagene transcription factors
Set type: gene sets mined from supplementary tables of open-access papers
Resource: https://rummagene.com/

Genes (58):
ARHGDIB, CBL, CD44, CDK4, CDK7, CEACAM1, CEACAM5, CEACAM6, CEACAM7, E2F3, EPHB4, EPO, ERG, ETV1, EXT1, FGF12, FGF7, FGFR4, FLT1, FLT4, FYN, FZD7, GFI1, HDAC1, IFNGR1,
IGF1, IGF2, IGFBP6, ING1, ITGB4, KDR, L1CAM, MAF, MSH3, MUC1, NOTCH4, PDGFA, PDGFRA, PLAG1, PSG1, PSG3, PSG4, PSG6, PSG7, PSG8, PSG9, PTEN, PTGS1, PXN, SHH,
SOD1, TGFB3, TGFBR1, THPO, TRAF4, WNT2B, WT1, YES1

Gene list: PMC2822948-6605519x1.xls-Sheet1-Supplementary Table 1 Differentially Regulated mRNAs With TMPRSS2-ERG Fusion ERG
Study: PMC2822948
